GO term: lipid modification
Species: Escherichia coli K-12
Database: Gene Ontology annotations
Description: The covalent alteration of one or more fatty acids in a lipid, resulting in a change in the properties of the lipid.
Identifier: GO:0030258
Parent terms: is a lipid metabolic process
Child terms with annotated genes: lipid oxidation (21); phospholipid dephosphorylation (3)
Aspect: biological process
Evidence codes: IDA direct assay; IEA electronic annotation; IMP mutant phenotype

Genes annotated directly (2):
- cfa (cyclopropane fatty acyl phospholipid synthase): acts upstream of or within, IDA PMID:6325391
- lpp (murein lipoprotein): involved in, IMP PMID:1527082; IEA

Further genes annotated to more specific terms (24):
- caiA (crotonobetainyl-CoA reductase)
- caiD (crotonobetainyl-CoA hydratase)
- cysQ (3'(2'),5'-bisphosphate nucleotidase)
- fadA (3-ketoacyl-CoA thiolase)
- fadB (multifunctional enoyl-CoA hydratase, 3-hydroxyacyl-CoA epimerase, Delta(3)-cis- Delta(2)-trans-enoyl-CoA isomerase, L-3-hydroxyacyl-CoA dehydrogenase)
- fadD (long-chain-fatty-acid--CoA ligase)
- fadE (acyl-CoA dehydrogenase)
- fadH (2,4-dienoyl-CoA reductase)
- fadI (3-ketoacyl-CoA thiolase FadI)
- fadJ (multifunctional 3-hydroxyacyl-CoA dehydrogenase/3-hydroxyacyl-CoA epimerase/enoyl-CoA hydratase FadJ)
- fadK (medium-chain-fatty-acid--CoA ligase)
- fadM (long-chain acyl-CoA thioesterase FadM)
- fixB (putative electron transfer flavoprotein FixB)
- oxc (oxalyl-CoA decarboxylase)
- paaF (putative 2,3-dehydroadipyl-CoA hydratase)
- paaG (putative ring 1,2-epoxyphenylacetyl-CoA isomerase (oxepin-CoA forming))
- paaH (3-hydroxyadipyl-CoA dehydrogenase)
- paaJ (beta-ketoadipyl-CoA thiolase)
- pgpA (phosphatidylglycerophosphatase A)
- scpB (methylmalonyl-CoA decarboxylase)
- suhB (Nus factor SuhB)
- ydiO (putative acyl-CoA dehydrogenase YdiO)
- ydiR (putative electron transfer flavoprotein subunit YdiR)
- ygcQ (putative flavoprotein)
